Organism: Homo sapiens
Source: Rat Genome Database disease ontology annotations
Evidence codes: EXP inferred from experiment; IAGP association of genotype and phenotype; ISS sequence or structural similarity

Genes annotated directly (1):
- LTBP3 (latent transforming growth factor beta binding protein 3): EXP from CTD; IAGP from ClinVar; IAGP from OMIM; 8 more

Disease: brachyolmia-amelogenesis imperfecta syndrome
A syndrome characterized by skeletal dysplasia (broad ilia, elongated femoral necks with coxa valga, scoliosis), mild platyspondyly, short trunked short stature, and amelogenesis imperfecta that has material basis in autosomal recessive inheritance of homozygous or compound heterozygous mutation in the latent transforming growth factor beta binding protein 3 gene (LTBP3) on chromosome 11q13.
Identifier: DOID:0090143
Synonyms: DASS; dental anomalies and short stature; platyspondyly with amelogenesis imperfecta; selective tooth agenesis 6; skeletal dysplasia with amelogenesis imperfecta and platyspondyly; STHAG6
Parent terms: is a brachyolmia; is a autosomal recessive disease; is a amelogenesis imperfecta; is a syndrome
